Organism: Homo sapiens
Source: KEA3, Cheng.PPI library
Content: binding partners compiled by Cheng and colleagues

Interacting proteins (22):
MAP3K3, MAP3K5, MAP2K5, YWHAG, IKBKG, SFN, YWHAZ, PIBF1, YWHAE, NFKBIA, NEDD4, MAP2K4, STUB1, NEDD4L, WNK1, YWHAB, SMURF1, XIAP, MAP2K7, MAPK8, PKN2, SH2D2A

Kinase: MAP3K2 (mitogen-activated protein kinase kinase kinase 2)
